Organism: Homo sapiens
Source: miEAA, miRPathDB GO Molecular function mature

microRNAs (1):
hsa-miR-335-5p

microRNA set: transmembrane signaling receptor activity
